SQLE (Homo sapiens): relations recorded in curated interaction databases

SQLE interacts with ALDOC (IntAct/BioGRID) [PMID 21988832]; AMFR (BioGRID) [PMID 32614325]; ATP2B2 (IntAct/BioGRID) [PMID 28514442, 33961781]; C3orf52 (BioGRID) [PMID 33961781]; CANX (BioGRID) [PMID 32170014]; CHRND (IntAct/BioGRID) [PMID 28514442, 33961781]; CREB3 (BioGRID) [PMID 21988832]; CREB3L1 (IntAct/BioGRID) [PMID 32296183]; CYB5B (BioGRID) [PMID 33961781]; FAF2 (IntAct/BioGRID) [PMID 26186194, 28514442, 33961781]; HLA-DRB1 (IntAct/BioGRID) [PMID 28514442, 33961781]; HSPA1A (BioGRID) [PMID 32687490]; HSPA1B (BioGRID) [PMID 32687490]; HSPA7 (BioGRID) [PMID 32687490]; KCNA2 (BioGRID) [PMID 33961781]; LLCFC1 (BioGRID) [PMID 33961781]; MARCHF4 (BioGRID) [PMID 33961781]; MARCHF6 (IntAct/BioGRID) [PMID 24449766, 24840124, 32170014]; MAX (BIND) [PMID 12808131]; MYC (BioGRID) [PMID 36424410]; OR2M7 (BioGRID) [PMID 33961781]; OR6T1 (BioGRID) [PMID 33961781]; PCDHGA5 (IntAct/BioGRID) [PMID 28514442]; PCDHGC4 (BioGRID) [PMID 33961781]; PIGH (BioGRID) [PMID 33961781].
SQLE interacts with PTCH2 (BioGRID) [PMID 33961781]; RAN (BioGRID) [PMID 35271311]; REEP4 (IntAct/BioGRID) [PMID 32296183]; RNF185 (BioGRID) [PMID 32614325]; RNF4 (BioGRID) [PMID 29180619]; RNFT1 (BioGRID) [PMID 32614325]; RUSF1 (BioGRID) [PMID 33961781]; SLC17A2 (IntAct/BioGRID) [PMID 28514442, 33961781]; SLC18A1 (IntAct/BioGRID) [PMID 28514442]; SLC30A2 (BioGRID) [PMID 33961781]; SLC39A12 (IntAct/BioGRID) [PMID 28514442, 33961781]; SMIM22 (IntAct) [PMID 29765154]; TMCO3 (IntAct/BioGRID) [PMID 28514442, 33961781]; TMEM14B (IntAct/BioGRID) [PMID 32296183]; TREML2 (IntAct/BioGRID) [PMID 26186194, 28514442]; TRIM67 (BioGRID) [PMID 36215168]; WDR5 (BioGRID) [PMID 33022573]; ZDHHC12 (BioGRID) [PMID 33961781]; ZNF641 (IntAct/BioGRID) [PMID 21988832]; ZNRF4 (IntAct/BioGRID) [PMID 28514442, 33961781]; ZRANB1 (BioGRID) [PMID 35944360].